Organism: Rattus norvegicus
Source: PANTHER Pathway, Enrichment Map gene sets
Note: members projected from human orthologs

Genes (2):
Bcat2, Bcat1

Pathway: Leucine biosynthesis
Identifier: P02749
